increased volumetric bone mineral density
Mus musculus, Mouse Genome Informatics, Mammalian Phenotype annotations of single-gene genotypes

increase in the mineral mass per unit volume of bone, the hard, rigid form of connective tissue constituting most of the skeleton of vertebrates and composed chiefly of calcium salts; this is expressed as the amount of mineral per cubic cm of bone (usually in mgHA/cm^3), with results generated from Quantitative computed tomography (QCT) and other tests

Identifier: MP:0013615
Synonyms: elevated bone volume fraction; increased BV/TV; increased vBMD; increased volumetric bone density
Parent terms: is a increased bone mineral density; is a abnormal volumetric bone mineral density

Genes whose perturbation gives this phenotype (7):
- Esr1 (estrogen receptor 1 (alpha)): Esr1<tm1.1Lja>/Esr1<+> PMID:16234973; Esr1<tm1.1Mma>/Esr1<tm1.1Mma> PMID:16234973
- Ostf1 (osteoclast stimulating factor 1): Ostf1<tm1(NCOM)Cmhd>/Ostf1<tm1(NCOM)Cmhd> PMID:28936620
- Rab33b (RAB33B, member RAS oncogene family): Rab33b<em1Rmr>/Rab33b<+> PMID:37359363
- Ackr1 (atypical chemokine receptor 1): Ackr1<tm1Pogo>/Ackr1<tm1Pogo> PMID:17416748
- Lgals3 (lectin, galactose binding, soluble 3): Lgals3<em1Vari>/Lgals3<em1Vari> PMID:36062328
- M14104Asr: M14104Asr/M14104Asr<+> PMID:18063435
- Col1a2 (collagen, type I, alpha 2): Col1a2<tm1.1Mcbr>/Col1a2<+> PMID:19594296
